# positive regulation of transcription by RNA polymerase I

Organism: Aspergillus nidulans FGSC A4
Source: Gene Ontology annotations
Aspect: biological process
Evidence codes: IBA biological aspect of ancestor; IEA electronic annotation

Any process that activates or increases the frequency, rate or extent of transcription mediated by RNA polymerase I.

Genes annotated directly (2):
- ANIA_11162 (WD repeat protein): involved in, IBA; IEA
- schA (serine/threonine protein kinase SCH9): involved in, IEA

Genes annotated directly: involved in, IBA (4):
- ANIA_04648 (snoRNA-binding rRNA-processing protein UTP15)
- ANIA_06085 (putative ATP-dependent RNA helicase (Hrh1))
- ANIA_06312 (CTD kinase subunit gamma)
- utp10 (snoRNA-binding rRNA-processing protein UTP10)

Further genes annotated to more specific terms (2):
spt4 ANIA_00310

Identifier: GO:0045943
Synonyms: positive regulation of transcription from Pol I promoter; positive regulation of transcription from RNA polymerase I promoter; up regulation of transcription from RNA polymerase I promoter; up-regulation of transcription from RNA polymerase I promoter; upregulation of transcription from RNA polymerase I promoter
Parent terms: is a regulation of transcription by RNA polymerase I; is a positive regulation of DNA-templated transcription
Regulates: positively regulates transcription by RNA polymerase I
Child terms with annotated genes: positive regulation of transcription of nucleolar large rRNA by RNA polymerase I (1); positive regulation of transcription elongation by RNA polymerase I (1)
